nitronate monooxygenase activity
Candida dubliniensis CD36, Gene Ontology annotations

Catalysis of the reaction: ethylnitronate + O2 = acetaldehyde + nitrite.

Identifier: GO:0018580
Synonyms: nitronate:oxygen 2-oxidoreductase (nitrite-forming) activity
Parent terms: is a oxidoreductase activity, acting on single donors with incorporation of molecular oxygen, incorporation of one atom of oxygen (internal monooxygenases or internal mixed function oxidases)
Aspect: molecular function
Evidence codes: IEA electronic annotation

Genes annotated directly (1):
- NPD1 (putative nitronate monooxygenase): enables, IEA
